Organism: Homo sapiens
Source: GeneSigDB
Tissue: Colon
Study organism: Human
Platform: CodeLink_UniSet_Human_I_Bioarray
Source paper: PMID 18307535, Table51

Genes (27):
- TRPC1 (transient receptor potential cation channel subfamily C member 1)
- EN2 (engrailed homeobox 2)
- M6PR (mannose-6-phosphate receptor, cation dependent)
- CAMK1 (calcium/calmodulin dependent protein kinase I)
- LRMDA (leucine rich melanocyte differentiation associated)
- ZNF385A (zinc finger protein 385A)
- SYNJ2 (synaptojanin 2)
- EPHX2 (epoxide hydrolase 2)
- BIN1 (bridging integrator 1)
- TUBA4A (tubulin alpha 4a)
- JADE3 (jade family PHD finger 3)
- MLH3 (mutL homolog 3)
- HLA-F (major histocompatibility complex, class I, F)
- TNFRSF19 (TNF receptor superfamily member 19)
- DHRSX (dehydrogenase/reductase X-linked)
- TMEM237 (transmembrane protein 237)
- TARDBP (TAR DNA binding protein)
- COPZ2 (coat protein complex I subunit zeta 2)
- CBFB (core-binding factor subunit beta)
- LOXL3 (lysyl oxidase like 3)
- BHLHE40 (basic helix-loop-helix family member e40)
- NBR1 (NBR1 autophagy cargo receptor)
- OSBP2 (oxysterol binding protein 2)
- SHTN1 (shootin 1)
- COCH (cochlin)
- P2RX5 (purinergic receptor P2X 5)
- LHX6 (LIM homeobox 6)

Signature: Colon_Sasaki08_27genes
Table 5. Genes expressed at a low rate in high lymph node metastasis group (incidence > 80%) after orthotopic implantation of colorectal cancer cells onto the cecal walls of mice using Matrigel
